Organism: Danio rerio
Source: Gene Ontology annotations
Aspect: biological process
Evidence codes: IMP mutant phenotype

Genes annotated directly (1):
- bmpr2a (bone morphogenetic protein receptor type 2a): acts upstream of or within, IMP PMID:33060133

Further genes annotated to more specific terms (2):
- igf3 (insulin-like growth factor 3)
- nobox (NOBOX oogenesis homeobox)

GO term: regulation of gonad development
Any process that modulates the frequency, rate or extent of gonad development.
Identifier: GO:1905939
Synonyms: regulation of gonadogenesis
Parent terms: is a regulation of developmental process; is a regulation of reproductive process
Regulates: regulates gonad development
Child terms with annotated genes: regulation of female gonad development (2)
